# molybdopterin cofactor biosynthetic process

Organism: Pseudomonas aeruginosa PAO1
Source: Gene Ontology annotations
Aspect: biological process
Evidence codes: IEA electronic annotation

The chemical reactions and pathways resulting in the formation of the molybdopterin cofactor (Moco), essential for the catalytic activity of some enzymes, e.g. sulfite oxidase, xanthine dehydrogenase, and aldehyde oxidase. The cofactor consists of a mononuclear molybdenum (Mo-molybdopterin) or tungsten ion (W-molybdopterin) coordinated by one or two molybdopterin ligands.

Genes annotated directly (3):
- moeA2 (molybdenum cofactor biosynthesis protein A): involved in, IEA
- moaE (molybdopterin converting factor large subunit): involved in, IEA
- moeA1 (molybdenum cofactor biosynthesis protein A): involved in, IEA

Further genes annotated to more specific terms (10):
moaA1, moaA2, moaB1, moaB2, moaC, moaD, mobA, napA, PA1090, PA5180

Identifier: GO:0032324
Synonyms: molybdopterin cofactor anabolism; molybdopterin cofactor synthesis
Parent terms: is a molybdopterin cofactor metabolic process; is a organophosphate biosynthetic process
Child terms with annotated genes: Mo-molybdopterin cofactor biosynthetic process (13)
